Organism: Homo sapiens
Source: ChEA3 tissue library, breast
Content: genes co-expressed with the factor in samples of this tissue

Co-expressed genes (300):
ERI3, PGAP2, ERAL1, PDZD11, ZNF32, CBY1, USP21, HAX1, MRPL55, MTX1, EFNA4, MSTO1, METTL26, BANF1, KPTN, RAD54L, WDR83OS, ATP5PO, SNRPA, AL513523.1, AL513523.2, MRPL37, PAFAH1B3, SSR2, PPIH,
AGK, POLR2H, ZC3HC1, CCDC167, COQ9, SLC25A14, KRTCAP2, ERGIC3, PPOX, ELP5, YAE1, PARS2, CCHCR1, DAXX, FAM156B, YIPF1, MRPL24, WASHC1, PAM16, NUP85, MANBAL, OXSM, ZNF692, PAXX, MRPS18A,
ARV1, EIF3I, IDH3B, PYGO2, CDC16, HNRNPA1P16, ZSCAN9, CLK2, PEF1, DPH2, PSMG2, AK2, PSMD13, HDAC1, FN3KRP, DMAP1, MRPL40, METTL25B, FKBPL, CUEDC2, C19orf53, ZSCAN21, PRDX2, LSM2, CA5BP1,
SAPCD1, TAFAZZIN, RING1, C2orf76, B4GALT2, C11orf98, KAT2A, DYNLT1, AUP1, GPS1, OXLD1, PIGC, PARP2, PIGU, ATP5PF, PFDN6, QARS, SNAP47, NAA80, BCS1L, PSME2, ELOVL1, LSM10, CEMP1, ERMARD,
TMEM177, UBL7, VPS52, NRDC, INTS9, PMVK, NRSN2, GMPPA, UBAP2L, ATRAID, HINT2, COPS7A, TRMT13, LIN37, CPSF3, TBCE, ATP5MC1, ZNF239, AKR1A1, SLC25A28, PSMC4, THBS3, ITPA, AC006011.4, HMGN3,
FKBP2, CDK5, THYN1, TECR, ZNF133, LAMTOR4, MORN2, BRWD1P2, UFC1, NIT1, FAHD2CP, ASCC2, MRPL18, LAMTOR2, SF3A3, TMEM14C, ZNF775, PTOV1, NDUFA1, MAST2, MSH5-SAPCD1, FCF1P2, TIMM23, EDEM2, STX10,
IPO13, RFNG, ZDHHC16, RTL8A, SNAPIN, HIGD2A, RPA2, ZNF337, RNF167, NDUFC1, DPY30, AC002398.9, DNAJC4, TRMT1, TMEM9, UBE2T, BABAM2, AGAP6, SEM1P1, PSENEN, COA3, DYRK4, INO80B-WBP1, CTD-2514C3.1, IFT43,
FARSB, TMEM126A, ZNF384, TMEM35B, DGCR6L, CPSF7, NAXE, MTERF3, PMS2P1, YY1AP1, TMEM179B, APEX1, WHR1, MEN1, PLAC8L1, RPL26L1, HCFC1R1, TRIT1, MCRIP1, AC009963.4, DXO, RPS18, NEK3, ALKBH2, TRAPPC3,
POLR2G, MDH1, NDUFS2, GCAT, TLE6, GAPDHP62, NIF3L1, MRPL21, WBP1, YBEY, AP003419.11, FASTK, TTC13, B4GALT3, ZNF232, MT-CO2, NDUFA12, PFDN5, ARF1, WASH3P, FIZ1, ETV2, SARS2, CDC123, TRGJ1,
TRGJ2, FANCG, TOMM6, COX6B1, PCED1A, EXOSC8, KRT8P12, ABC8-43014700C16.1, MRPL16, TRMU, NAT9, NCOR1P1, MOSPD3, TMEM254, FAAH, MRPS26, TIMM10, CTPS1, DGUOK, DPCD, CSTF3, CHMP2A, TMEM42, SF3B6, DPH7,
OSGEPL1, ABRACL, WASH7P, ORC3, PREB, SNRPD2, CAPNS1, RPS13, H2AZ1, POLD2, CNKSR1, FAHD2B, INTS12, TTLL4, RP5-864K19.6, TRGJP, AARSD1, PRKRIP1, NAA10, RPS12, MTNAP1, ZDHHC6, TMEM60, SHARPIN, PRDX1,
EIF4EBP3, ZBTB48, TAF15, PPP1R11, TRMT2A, MRPL32, TRAF2, TXNDC12, FLAD1, PQBP1, PLGRKT, ZNF580, RPS18P9, GPS2, CH17-53B9.2, MAGOH, STK36, IGLV5-52, TEAD4, NDUFB10, YJU2B, DCPS, FAAP100, GTF3C2, GNPDA1

Transcription factor: ZNF691 (zinc finger protein 691)
